positive regulation of peptidase activity
Bos taurus, Gene Ontology annotations

Any process that increases the frequency, rate or extent of peptidase activity, the hydrolysis of peptide bonds within proteins.

Identifier: GO:0010952
Parent terms: is a positive regulation of proteolysis; is a positive regulation of hydrolase activity; is a regulation of peptidase activity
Child terms with annotated genes: positive regulation of endopeptidase activity (1)
Aspect: biological process
Evidence codes: ISS sequence or structural similarity

Genes annotated directly (1):
- RCN3 (reticulocalbin 3): involved in, ISS

Further genes annotated to more specific terms (1):
- PRELID1 (PRELI domain containing 1)
